# mmu-miR-34b-3p

Organism: Mus musculus
Source: RegNetwork

Targets (224):
1700018B24Rik, 2510039O18Rik, 4930579C12Rik, Abtb3, Acvr1b, Agtr1a, Ahcy, Ano2, Aqp1, Armc8, Ate1, Atp11a, Bace1, BC017647, BC030476, BC048403, Bmp2k, Bzw1, C77370, Calu, Camk4, Capza1, Cask, Cd86, Cdc73,
Chd9, Chm, Chp1, Cltrn, Clvs2, Cnksr2, Cox7b, Cpne8, Crhr2, Crym, Cyb561, Cybb, Cyria, Dcbld2, Dgkb, Dhrs13, Dhx9, Dnaja1, Dnajc18, Dpp3, Dpp8, Dsc2, Dusp8, Eed, Eif2s3x,
Eif4e, Elavl2, Emx2, Epb41, F2r, Fam133b, Fam81a, Fbxl3, Fcho2, Fgf10, Fkbp1a, Flrt1, Flt3, Fndc3a, Fndc7, Gabrb2, Glcci1, Glrx3, Gpat3, Gpc4, Gpm6a, Gpm6b, Grm3, Grm5, Gtf2b,
Gucy2c, Hdac9, Hey1, Hgf, Hjv, Hmbox1, Hnrnpa0, Hoxc4, Htatsf1, Il16, Immp2l, Ino80e, Itpr1, Itsn2, Ivns1abp, Kansl1, Kcnj14, Kdm5b, Kif23, Kif26b, Kif2a, Lamp5, Lemd3, Lpl, Lrfn2,
Lrig2, Ly6f, Macc1, Manf, Map2, Marchf6, Marcksl1, Mas1, Mbnl2, Mecp2, Mfsd2a, Mmp2, Mmp24, Mob4, Mpp3, Mppe1, Msi2, Myt1l, Naa15, Naa30, Nfya, Ntng1, Oas1h, Otud4, Pacsin2,
Pafah1b1, Pank1, Parp11, Pcdh17, Pdha1, Pdzd11, Pex19, Pgap4, Phf12, Phkb, Pkp4, Plagl2, Pogz, Pold3, Pou3f3, Ppil1, Ppp1r15a, Ppp3ca, Ppp6r3, Prim2, Prkar2b, Prpf4b, Prss16, Ptgfr, Ranbp17,
Rcan2, Rev1, Rhob, Ripply3, Rlim, Rnf125, Rnf128, Rrp7a, Rsrc2, Runx1t1, Rybp, Scn9a, Scrib, Sec61b, Serpinf2, Sf3b1, Sfrp4, Slc25a25, Slc2a13, Slc2a3, Slc35a1, Slc39a7, Slc7a3, Sltm, Smcp,
Son, Sox3, Spns2, Sptbn4, Sptssb, Srsf10, Stim2, Strn3, Sybu, Syncrip, Synj2bp, Syt1, Tbp, Tcerg1, Thap11, Thsd4, Tia1, Tlcd5, Tmco5b, Tmem237, Tmprss11b, Tnc, Tnfrsf12a, Togaram1, Trafd1,
Traip, Trappc11, Trmt1l, Tsc22d1, Ttll4, U2af1, Ube2k, Ube2z, Ubxn7, Upf2, Usp1, Uts2b, Vcpip1, Wdr20, Wdr44, Wrnip1, Xlr4b, Xylt2, Ypel5, Zc3h15, Zdhhc21, Zfp2, Zfp449, Zfp664
